Organism: Mus musculus
Source: RegNetwork

Targets (4):
- Gtf2h3 (general transcription factor IIH, polypeptide 3)
- Nfe2 (nuclear factor, erythroid derived 2)
- Cdk9 (cyclin dependent kinase 9)
- Dbp (D site albumin promoter binding protein)

Regulator: Gtf2h2 (general transcription factor II H, polypeptide 2)
